Relations of Homo sapiens HSDL2 in curated interaction databases, through Pathway Commons

HSDL2 interacts with AAR2 (BioGRID) [PMID 28515276]; AARS2 (BioGRID) [PMID 34079125]; ACAD9 (BioGRID) [PMID 32877691]; ADRB2 (BioGRID) [PMID 23798571]; AGPS (BioGRID) [PMID 34079125]; AHCY (IntAct) [PMID 28877994]; ANLN (BioGRID) [PMID 31586073]; APOO (BioGRID) [PMID 32877691]; ATF2 (BIND) [PMID 15546613]; ATXN3 (BioGRID) [PMID 29111377]; AUH (BioGRID) [PMID 32877691]; BIRC3 (BioGRID) [PMID 30948266]; BTRC (BioGRID) [PMID 36199071]; C1QBP (BioGRID) [PMID 32877691]; CALML3 (BioGRID) [PMID 33961781]; CAPZB (BioGRID) [PMID 35271311]; CAT (IntAct/BioGRID) [PMID 29568061]; CFTR (IntAct) [PMID 36012204]; CLPP (BioGRID) [PMID 31056398, 32628020]; CNTRL (IntAct/BioGRID) [PMID 26638075]; COQ9 (BioGRID) [PMID 27499296]; COX8A (BioGRID) [PMID 34079125]; CS (BioGRID) [PMID 32877691, 34079125]; CTTN (IntAct) [PMID 28877994]; DLD (IntAct/BioGRID) [PMID 26344197, 29128334].
HSDL2 interacts with DLST (IntAct/BioGRID) [PMID 29128334]; DNAJC9 (IntAct/BioGRID) [PMID 27173435]; DNPEP (IntAct/BioGRID) [PMID 27173435]; E2F1 (BIND) [PMID 11799067]; E2F4 (BIND) [PMID 11799067, 15525513, 15782160]; EFTUD2 (BioGRID) [PMID 28515276]; EGLN3 (BioGRID) [PMID 26972000]; ENO1 (IntAct/BioGRID) [PMID 30021884]; ESR2 (BioGRID) [PMID 29509190]; EXD2 (BioGRID) [PMID 32877691]; F2RL1 (IntAct/BioGRID) [PMID 28514442, 33961781]; FAM133A (BioGRID) [PMID 33961781]; FASTKD5 (BioGRID) [PMID 32877691]; FBXO6 (BioGRID) [PMID 22268729]; FDXR (BioGRID) [PMID 31536960]; FHIP1B (IntAct) [PMID 34882091]; FHIP2B (IntAct) [PMID 34882091]; FNDC3A (BioGRID) [PMID 32963011]; GABARAP (IntAct) [PMID 20562859]; GATD3 (BioGRID) [PMID 32877691]; GFM1 (BioGRID) [PMID 32877691]; GNB2 (BioGRID) [PMID 37689310]; HDAC1 (IntAct/BioGRID) [PMID 26496610]; HERC2 (IntAct/BioGRID) [PMID 28514442, 33961781]; HINT2 (BioGRID) [PMID 32877691].
HSDL2 interacts with HNF4A (BIND) [PMID 14988562]; HRAS (IntAct) [PMID 30194290, 34591642]; HSCB (IntAct/BioGRID) [PMID 28380382, 33957083]; HSPD1 (IntAct/BioGRID) [PMID 29568061]; IKBKE (IntAct) [PMID 17353931]; JUN (BIND/IntAct) [PMID 15546613, 25609649]; KIF20A (BioGRID) [PMID 31586073]; KIF3A (IntAct/BioGRID) [PMID 27173435]; KRAS (IntAct) [PMID 30194290]; LHFPL4 (BioGRID) [PMID 33961781]; LMBR1L (BioGRID) [PMID 31073040]; LONP1 (BioGRID) [PMID 32877691]; LRPPRC (BioGRID) [PMID 32877691]; LRRK2 (IntAct) [PMID 31046837]; MAPK6 (IntAct/BioGRID) [PMID 26972000]; MCUR1 (BioGRID) [PMID 32877691]; MDH2 (BioGRID) [PMID 32877691]; MECP2 (BIND) [PMID 14633992]; METTL17 (BioGRID) [PMID 32877691]; MGST3 (IntAct) [PMID 29568061]; MIPEP (IntAct/BioGRID) [PMID 28514442, 33961781]; MRM1 (BioGRID) [PMID 29568061]; MRPL58 (BioGRID) [PMID 32877691]; MRPS26 (BioGRID) [PMID 32877691]; MTERF3 (BioGRID) [PMID 32877691].
HSDL2 interacts with MTIF2 (BioGRID) [PMID 32877691]; MTIF3 (BioGRID) [PMID 32877691]; MTRES1 (BioGRID) [PMID 32877691]; MTRF1 (BioGRID) [PMID 32877691]; MTRF1L (BioGRID) [PMID 32877691]; NAPA (IntAct) [PMID 28877994]; NAPG (IntAct) [PMID 28877994]; NCOR1 (BIND) [PMID 15729358]; NCOR2 (BIND) [PMID 15729358]; NDUFA8 (BioGRID) [PMID 26344197]; NDUFS6 (BioGRID) [PMID 33961781]; NEURL4 (IntAct/BioGRID) [PMID 28514442, 33961781]; NIPSNAP3A (IntAct/BioGRID) [PMID 28514442, 31536960]; NPHP1 (IntAct/BioGRID) [PMID 26638075]; NR2C2 (BioGRID) [PMID 30463901]; NR3C1 (BioGRID) [PMID 31182584]; NRAS (IntAct/BioGRID) [PMID 30194290]; NUP35 (BioGRID) [PMID 32344865]; NUP43 (BioGRID) [PMID 32344865]; PDHA1 (IntAct/BioGRID) [PMID 29128334, 34079125]; PDK1 (IntAct/BioGRID) [PMID 29568061]; PEX5 (BioGRID) [PMID 22002062, 30378028]; PHGDH (IntAct) [PMID 28877994]; PIAS2 (BIND) [PMID 15580267]; PIH1D1 (BioGRID) [PMID 28515276].
HSDL2 interacts with PIN4 (BioGRID) [PMID 35831314]; PLEKHA4 (BioGRID) [PMID 31091453]; PLEKHA7 (IntAct) [PMID 28877994]; PMPCA (BioGRID) [PMID 32877691]; PMPCB (BioGRID) [PMID 32877691]; POLR2A (BIND) [PMID 15899964]; PPM1A (IntAct/BioGRID) [PMID 27880917]; PRKCB (IntAct/BioGRID) [PMID 31980649]; PRKN (BioGRID) [PMID 24244333, 35256949, 35509820]; PRPS1 (BioGRID) [PMID 33961781]; PSMB10 (BioGRID) [PMID 35271311]; RAB14 (BioGRID) [PMID 35831314]; RBL2 (BIND) [PMID 15525513]; RC3H1 (BioGRID) [PMID 35831314]; RECQL4 (BioGRID) [PMID 29229926]; RHOA (BioGRID) [PMID 31871319]; RHOG (BioGRID) [PMID 31871319]; RMND1 (BioGRID) [PMID 32877691]; RPGRIP1L (IntAct/BioGRID) [PMID 26638075]; RPN1 (IntAct) [PMID 28877994]; RPRD1B (IntAct) [PMID 28877994]; RPSA (IntAct) [PMID 28877994]; RPUSD3 (BioGRID) [PMID 32877691]; RPUSD4 (BioGRID) [PMID 32877691]; RRBP1 (IntAct) [PMID 28877994].
HSDL2 interacts with RSPRY1 (IntAct) [PMID 28877994]; SAFB (IntAct) [PMID 28877994]; SDC4 (IntAct) [PMID 28877994]; SEC13 (IntAct) [PMID 28877994]; SEC23A (IntAct) [PMID 28877994]; SEC23B (IntAct) [PMID 28877994]; SEC24C (IntAct) [PMID 28877994]; SEH1L (IntAct) [PMID 28877994]; SEMA7A (IntAct) [PMID 28877994]; SEPHS1 (IntAct) [PMID 28877994]; SEPTIN2 (IntAct) [PMID 28877994]; SEPTIN7 (IntAct) [PMID 28877994]; SERPINH1 (IntAct) [PMID 28877994]; SET (IntAct) [PMID 28877994]; SETD1A (IntAct) [PMID 28877994]; SF1 (IntAct/BioGRID) [PMID 26344197, 28877994]; SFPQ (IntAct) [PMID 28877994]; SGF29 (IntAct) [PMID 28877994]; SGTA (IntAct) [PMID 28877994]; SH3GL1 (IntAct) [PMID 28877994]; SH3KBP1 (IntAct) [PMID 28877994]; SHKBP1 (IntAct) [PMID 28877994]; SIPA1L3 (IntAct) [PMID 28877994]; SIRT3 (BioGRID) [PMID 31108370]; SLBP (IntAct) [PMID 28877994].
HSDL2 interacts with SMN1 (IntAct) [PMID 28877994]; SMN2 (IntAct) [PMID 28877994]; SMTN (IntAct) [PMID 28877994]; SNRNP70 (IntAct) [PMID 28877994]; SNW1 (IntAct) [PMID 28877994]; SNX9 (IntAct) [PMID 28877994]; SORBS1 (IntAct) [PMID 28877994]; SORBS2 (IntAct) [PMID 28877994]; SPINT1 (IntAct) [PMID 28877994]; SPTAN1 (IntAct) [PMID 28877994]; SPTBN1 (IntAct) [PMID 28877994]; SQSTM1 (IntAct) [PMID 28877994]; SRC (IntAct) [PMID 28877994]; SRRM2 (IntAct) [PMID 28877994]; SRRT (IntAct) [PMID 28877994]; SSBP1 (BioGRID) [PMID 32877691]; SSR1 (IntAct) [PMID 28877994]; STOML2 (IntAct) [PMID 28877994]; STON2 (IntAct) [PMID 28877994]; TACO1 (BioGRID) [PMID 32877691]; TAF1 (BIND) [PMID 15899964]; TAGLN2 (BioGRID) [PMID 26344197]; TBRG4 (BioGRID) [PMID 32877691]; TCTN3 (IntAct/BioGRID) [PMID 26638075]; TFAM (BioGRID) [PMID 32877691].
HSDL2 interacts with TIPARP (BioGRID) [PMID 35439318]; TMEM70 (BioGRID) [PMID 32877691]; TRAP1 (BioGRID) [PMID 26344197, 34079125]; TRIM67 (BioGRID) [PMID 36215168]; TRMT61B (IntAct/BioGRID) [PMID 29568061]; TRUB2 (BioGRID) [PMID 32877691]; TSFM (BioGRID) [PMID 32877691]; TUFM (BioGRID) [PMID 32877691]; UFL1 (BioGRID) [PMID 32807901]; VWA8 (BioGRID) [PMID 32877691]; WDR5 (BioGRID) [PMID 33022573]; XRCC4 (IntAct/BioGRID) [PMID 27173435]; ZRANB1 (BioGRID) [PMID 35944360]; ZUP1 (BioGRID) [PMID 29576527].